SEH1
Saccharomyces cerevisiae, YeastEnrichr library PPI Hubs BioGRID 2018

Set type: interaction partners of the named gene

Genes (57):
ADE13 ADH1 APE3 BRR2 CDC19 DHH1 DIA2 DSN1 ENO2 GCN5 HSP104 IML1 KAP95 KIN2 MCK1 MEX67 MLP1 MLP2 MTC5 MTR2 NAB2 NIC96 NPR2 NPR3 NSP1
NUP116 NUP120 NUP133 NUP145 NUP157 NUP159 NUP170 NUP188 NUP192 NUP53 NUP82 NUP84 NUP85 OST1 POM152 PUF3 RPO21 RTC1 RVB2 SAC3 SEA4 SEC13 SEC27 SEH1 SMB1
SPB4 SSB2 SWE1 TDH3 TEF1 TIF4631 URA2
